GO term: adenylyltransferase activity
Species: Escherichia coli K-12
Database: Gene Ontology annotations
Description: Catalysis of the transfer of an adenylyl group to an acceptor.
Identifier: GO:0070566
Parent terms: is a nucleotidyltransferase activity
Child terms with annotated genes: nicotinamide-nucleotide adenylyltransferase activity (2); FMN adenylyltransferase activity (1); nicotinate-nucleotide adenylyltransferase activity (1); pantetheine-phosphate adenylyltransferase activity (1); sulfate adenylyltransferase activity (2); glucose-1-phosphate adenylyltransferase activity (1); [glutamate-ammonia-ligase] adenylyltransferase activity (1); heptose-1-phosphate adenylyltransferase activity (1); molybdopterin adenylyltransferase activity (1); molybdopterin-synthase adenylyltransferase activity (1); AMPylase activity (4); poly(A) RNA polymerase activity (1)
Aspect: molecular function
Evidence codes: IDA direct assay; IEA electronic annotation

Genes annotated directly (1):
- nadD (nicotinate-nucleotide adenylyltransferase): enables, IEA

Complexes and other annotated entities (1):
- ThiF-ThiS complex: enables, IDA PMID:9632726

Further genes annotated to more specific terms (15):
thiF pcnB fic ribF selO coaD nadR glgC glnE hldE cysN moeB uspG cysD mog
